Organism: Homo sapiens
Source: ChEA3 tissue library, colon
Content: genes co-expressed with the factor in samples of this tissue

Co-expressed genes (300):
HOXC13, SCML2, ANP32E, RUMY4, MCM2, CENPA, MSH2, PHKA1, RRM1, HOXC11, KRT37, AK4P3, C4orf46, CDCA4, MANSC4, TPX2, CTAG2, GINS1, NUSAP1, AC073415.2, RFC3, NONO, HOXC12, BIRC5, LIMS1,
CENPO, NXPH1, RP11-573D15.1, WIF1, TOP2A, PFN2, SUV39H1, HNRNPA1, STMN1, NEMP1, EPHA8, GAPDHP22, BARHL2, IPO5, BLMH, DPY19L2P5, BUB1, WDCP, CKAP2, CDK1, AL022345.7, AC073850.6, STXBP1, CDC7, RADX,
IPO7, GTF2IP6, LA16C-60G3.8, NUF2, DSG1, GTF3C4, FAM171B, MZT1, TOPBP1, LDHB, RP11-1021O19.2, GPR179, BUB1B, CCT3, PBK, ARHGAP11A, CBFB, CCT4, RP11-501C14.7, PODXL2, YWHAQ, CKAP2L, USP1, VN1R108P, KPNA2,
KIF4A, RACGAP1, RP11-296E7.1, XPO1, ATP11C, CKAP5, MCM4, USP39, UBFD1, DDIAS, RPA1, NCAPH, TRAP1, SERBP1, RP1-149A16.16, MATR3, LRATD2, TMEM183AP1, ERCC3, CENPF, PARP1, DLGAP5, CBX2, SLC25A24P2, XRCC5,
AC003958.1, KRT41P, CCT7, MCM10, ATP6V1E2, DBIL5P, PAX9, POLE3, RFWD3, DUSP9, MAD2L1, XPOT, ZNF367, TTK, SMC4, POLR1F, HMGB3, KCNH7, TSN, POLR1B, CKS2, JADE3, DTL, NF1P7, CDCA5,
SYT9, TFDP1, RP11-17M15.4, FTSJ1, SPAG5, FAM81A, KIF2C, DHX9, NCAPD2, UHRF1, RP11-810K23.10, ANLN, SLC39A6, CCT6A, DBF4, HNRNPR, ERCC6L, SEPHS1, RRP1B, CDK2, VN1R81P, SUPT16H, PPAT, ABCF2, PGBD1,
NEIL3, SET, PHF6, EXO1, KDM1A, UCK2, BAZ1B, CSE1L, OR2H2, NCAPG2, SMKR1, NUP160, GMPS, AK3P3, NCAPD3, MCM7, AGBL5, LRRC58, CCT5, RP11-810K23.7, PIMREG, GTSE1, PRC1, FOXG1, MSH6,
STARD7, NCAPG, SLC35B4, LA16C-60G3.6, HSDL1, PRPF4, EPOP, VBP1, RP11-536C10.20, CAD, DDX21, FTLP12, RFC4, CSTF2, OR2H5P, ILF2, LA16C-60H5.7, HPRT1, MAGEA12, GLO1, MAGEB6, SMC1A, AC017079.3, TTF1, E2F7,
KIF18A, ILDR2, SGO2, NUP93, AMER1, RP11-168A11.4, AIF1L, IFIT1P1, PCGF6, PLK4, WDR3, RAD23B, AC114776.1, COX7A2P1, ASPNAT, PFKM, PAICS, SLBP, TENM2, CDCA7L, MED15P1, WDR5, CDCA2, DHX40, RP11-460N20.7,
RAN, KIF11, QSOX2, RSL1D1, SSB, COL26A1, KIF20A, MCM6, ODAD4, DNAJC9, TEAD4, COPS3, EIF2S1, NUDT15, CCDC138, TRIP13, INCENP, SMR3B, SRSF1, ZFP1, RASL10B, FEN1, MRM3, LIX1, KIF23,
PSMD11, UBXN7, WDHD1, CAMSAP1, OR7M1P, FOXM1, KDM4D, LRRC63, SMC3, NUP188, HSP90AA1, NUDT21, FBXO45, UTP18, NUDT5, EFTUD2, TIMELESS, AURKA, STIP1, PIP5K1A, RCBTB1, TUBA1B, KRTAP19-3, CYTH3, CEP72,
RP11-411B10.8, ZNF146, BMI1, TSSK5P, ICE1, CBX8, GEMIN4, GINS2, AC021106.1, SUV39H2, RP11-496I2.5, SPIN1, CDC6, TFAM, KNOP1P3, SKA3, RFXAP, WDR43, MRM2, CBX3, NF1P4, ZBTB12, SLAIN1, SLC1A5, PRMT6

Transcription factor: DLX1 (distal-less homeobox 1)
